Retinitis Pigmentosa 13
Homo sapiens, DisGeNET, all sources

UMLS: C1838702
Class: Disease or Syndrome

Score 0.3 or more (1):
PRPF8

Score below 0.1, mostly text-mined (5):
PAFAH1B1, TP53, YWHAE, PRPF3, PRPF31
